# NCIH1105

Organism: Homo sapiens
Source: Harmonizome dataset CCLE Cell Line Gene Mutation Profiles
Set type: cell line
Association: gene-cell line associations by mutation of gene in cell line
Measurement: gene mutation by hybrid capture sequencing

disease: carcinoma; classic small cell lung cancer (lung primary) (Cell Line Ontology, CLO_0007981)

Genes (115):
- CNTN6 (contactin 6)
- UNC79 (unc-79 subunit of NALCN channel complex)
- KLK7 (kallikrein related peptidase 7)
- PPP1R3A (protein phosphatase 1 regulatory subunit 3A)
- ADGRB3 (adhesion G protein-coupled receptor B3)
- RGS22 (regulator of G protein signaling 22)
- DPYD (dihydropyrimidine dehydrogenase)
- XIAP (X-linked inhibitor of apoptosis)
- MAP3K1 (mitogen-activated protein kinase kinase kinase 1)
- FSCB (fibrous sheath CABYR binding protein)
- PREX2 (phosphatidylinositol-3,4,5-trisphosphate dependent Rac exchange factor 2)
- GRIA3 (glutamate ionotropic receptor AMPA type subunit 3)
- VEGFC (vascular endothelial growth factor C)
- TRIM42 (tripartite motif containing 42)
- TTN (titin)
- CRYBG1 (crystallin beta-gamma domain containing 1)
- INHBA (inhibin subunit beta A)
- CARD14 (caspase recruitment domain family member 14)
- CREBBP (CREB binding lysine acetyltransferase)
- TRRAP (transformation/transcription domain associated protein)
- MIEN1 (migration and invasion enhancer 1)
- ALPK1 (alpha kinase 1)
- MAML3 (mastermind like transcriptional coactivator 3)
- INSR (insulin receptor)
- MAP4K3 (mitogen-activated protein kinase kinase kinase kinase 3)
- ILK (integrin linked kinase)
- PIK3CB (phosphatidylinositol-4,5-bisphosphate 3-kinase catalytic subunit beta)
- PIK3C2G (phosphatidylinositol-4-phosphate 3-kinase catalytic subunit type 2 gamma)
- MECOM (MDS1 and EVI1 complex locus)
- ALPK2 (alpha kinase 2)
- NEK3 (NIMA related kinase 3)
- TOX3 (TOX high mobility group box family member 3)
- CYB5R4 (cytochrome b5 reductase 4)
- WNK2 (WNK lysine deficient protein kinase 2)
- RAD21 (RAD21 cohesin complex component)
- NOVA1 (NOVA alternative splicing regulator 1)
- BIRC2 (baculoviral IAP repeat containing 2)
- BRDT (bromodomain testis associated)
- PRKDC (protein kinase, DNA-activated, catalytic subunit)
- CNTN5 (contactin 5)
- LRRC7 (leucine rich repeat containing 7)
- GUCY2C (guanylate cyclase 2C)
- CLTCL1 (clathrin heavy chain like 1)
- TP53 (tumor protein p53)
- CDK11B (cyclin dependent kinase 11B)
- MAML2 (mastermind like transcriptional coactivator 2)
- MCF2 (MCF.2 cell line derived transforming sequence)
- JARID2 (jumonji and AT-rich interaction domain containing 2)
- NR1H2 (nuclear receptor subfamily 1 group H member 2)
- CTNNA2 (catenin alpha 2)
- PBX1 (PBX homeobox 1)
- ACKR3 (atypical chemokine receptor 3)
- MAK (male germ cell associated kinase)
- ADAMTS20 (ADAM metallopeptidase with thrombospondin type 1 motif 20)
- PRKD3 (protein kinase D3)
- AKAP12 (A-kinase anchoring protein 12)
- SPTAN1 (spectrin alpha, non-erythrocytic 1)
- UNC13C (unc-13 homolog C)
- ADAM28 (ADAM metallopeptidase domain 28)
- CTSS (cathepsin S)
- IL1R1 (interleukin 1 receptor type 1)
- PRKCG (protein kinase C gamma)
- RAG1 (recombination activating 1)
- PGR (progesterone receptor)
- PHF3 (PHD finger protein 3)
- CSNK1A1 (casein kinase 1 alpha 1)
- DVL1 (dishevelled segment polarity protein 1)
- MAP3K2 (mitogen-activated protein kinase kinase kinase 2)
- FMO4 (flavin containing dimethylaniline monoxygenase 4)
- TMEM123 (transmembrane protein 123)
- ATM (ATM serine/threonine kinase)
- RET (ret proto-oncogene)
- PRKACG (protein kinase cAMP-activated catalytic subunit gamma)
- STK31 (serine/threonine kinase 31)
- LRP1B (LDL receptor related protein 1B)
- EPHA5 (EPH receptor A5)
- SLC22A15 (solute carrier family 22 member 15)
- EPHB1 (EPH receptor B1)
- RECQL4 (RecQ like helicase 4)
- EPHB6 (EPH receptor B6)
- CHD1 (chromodomain helicase DNA binding protein 1)
- DRD2 (dopamine receptor D2)
- TRIO (trio Rho guanine nucleotide exchange factor)
- CSMD3 (CUB and Sushi multiple domains 3)
- ACACA (acetyl-CoA carboxylase alpha)
- CREB3L2 (cAMP responsive element binding protein 3 like 2)
- SFPQ (splicing factor proline and glutamine rich)
- DOCK3 (dedicator of cytokinesis 3)
- ROS1 (ROS proto-oncogene 1, receptor tyrosine kinase)
- ACVR1C (activin A receptor type 1C)
- NCAM1 (neural cell adhesion molecule 1)
- RPS6KA5 (ribosomal protein S6 kinase A5)
- NDE1 (nudE neurodevelopment protein 1)
- RPS6KB1 (ribosomal protein S6 kinase B1)
- TTK (TTK protein kinase)
- MAP3K14 (mitogen-activated protein kinase kinase kinase 14)
- PAX3 (paired box 3)
- NRK (Nik related kinase)
- PCDH15 (protocadherin related 15)
- MAP2K5 (mitogen-activated protein kinase kinase 5)
- AXIN2 (axin 2)
- TBX22 (T-box transcription factor 22)
- PTPRC (protein tyrosine phosphatase receptor type C)
- HIF1A (hypoxia inducible factor 1 subunit alpha)
- EIF4G1 (eukaryotic translation initiation factor 4 gamma 1)
- MAP3K5 (mitogen-activated protein kinase kinase kinase 5)
- PEX5L (peroxisomal biogenesis factor 5 like)
- NFKBIA (NFKB inhibitor alpha)
- NFIA (nuclear factor I A)
- ITGAV (integrin subunit alpha V)
- LIMK1 (LIM domain kinase 1)
- EPHA3 (EPH receptor A3)
- HDLBP (high density lipoprotein binding protein)
- CEP43 (centrosomal protein 43)
- PDZRN4 (PDZ domain containing ring finger 4)
